GO term: vesicle fusion with vacuole
Species: Dictyostelium discoideum
Database: Gene Ontology annotations
Description: The joining of the lipid bilayer membrane around a vesicle with the lipid bilayer membrane around the vacuole.
Identifier: GO:0051469
Parent terms: is a vesicle fusion; is a vacuole fusion
Aspect: biological process
Evidence codes: IMP mutant phenotype

Genes annotated directly (1):
- cnrF (EF-hand domain-containing protein): involved in, IMP PMID:24335649
